Regulator (lncRNA or gene): DLEU1 (deleted in lymphocytic leukemia 1)
Species: Homo sapiens
Database: LncTarD

Positively regulated targets (17):
- AKT1 (AKT serine/threonine kinase 1): Renal cell carcinoma, cancer progression(+); PMID 31702026
- BCL2 (BCL2 apoptosis regulator): Renal cell carcinoma, cancer progression(+);apoptosis process(-); PMID 31702026
- Caspase3: Renal cell carcinoma, cancer progression(+);apoptosis process(-); PMID 31702026
- Caspase9: Renal cell carcinoma, cancer progression(+);apoptosis process(-); PMID 31702026
- CDK1 (cyclin dependent kinase 1): Ovarian cancer, ceRNA(miR-490-3p), tumorigenesis(+); PMID 28598010
- CXCR4 (C-X-C motif chemokine receptor 4): Pancreatic ductal adenocarcinoma, ceRNA(miR-381), tumorigenesis(+); PMID 30382579
- DDX5 (DEAD-box helicase 5): Osteosarcoma, ceRNA(miR-671-5p), cell proliferation(+);cell invasion(+);cell migration(+); PMID 31379208
- IGF1R (insulin like growth factor 1 receptor): Hepatocellular carcinoma, ceRNA(miR-490-3p), cell proliferation(+);cell migration(+);cell invasion(+);colony formation(+);epithelial to mesenchymal transition(+);PI3K/AKT signaling pathway(+);tumor growth(; PMID 31207081
- KPNA3 (karyopherin subunit alpha 3): Colorectal cancer, epigenetic regulation, cancer progression(+); Colon cancer, epigenetic regulation, tumorigenesis(+);prognosis(-); Breast cancer, epigenetic regulation, tumorigenesis(+);prognosis(-); PMID 30098595, 30793303
- MEF2D (myocyte enhancer factor 2D): Malignant glioma, ceRNA(miR-421), cell proliferation(+);cell migration(+);cell invasion(+);apoptosis process(-); PMID 31360066
- miR-513a-5p: Nephroblastoma, cell proliferation(+);apoptosis process(-); PMID 33113626
- N-cadherin: Renal cell carcinoma, cancer progression(+);epithelial to mesenchymal transition(+); PMID 31702026
- PRPS1 (phosphoribosyl pyrophosphate synthetase 1): Colorectal cancer, ceRNA(miR-320b), cell proliferation(+);cell invasion(+);cell migration(+); PMID 34113562
- RAB22A (RAB22A, member RAS oncogene family): Breast cancer, ceRNA(miR-300), cell invasion(+);cell migration(+);epithelial to mesenchymal transition(+); PMID 31841195
- RANBP2 (RAN binding protein 2): Nephroblastoma, cell proliferation(+);apoptosis process(-); PMID 33113626
- TRAF4 (TNF receptor associated factor 4): Glioblastoma, cell proliferation(+);apoptosis process(+);angiogenesis(+);cell migration(+); PMID 31257517
- vimentin: Renal cell carcinoma, cancer progression(+);epithelial to mesenchymal transition(+); PMID 31702026

Negatively regulated targets (4):
- BAX (BCL2 associated X, apoptosis regulator): Renal cell carcinoma, cancer progression(+);apoptosis process(-); PMID 31702026
- E-cadherin: Renal cell carcinoma, cancer progression(+);epithelial to mesenchymal transition(+); PMID 31702026
- miR-146b-5p: Premature menopause, sponge, apoptosis process(+); PMID 34740384
- MIR4429 (microRNA 4429): Glioblastoma, sponge, cell proliferation(+);apoptosis process(-); PMID 31713587
